Organism: Homo sapiens
Source: DSigDB
Evidence: text mining of abstracts

Genes named with it (1):
- ALLC (allantoicase): PMID 25020232, 20545885, 24417435, 20038185, 24568032

Compound: Allantoic acid
